Organism: Homo sapiens
Source: DoRothEA, low-confidence levels D and E
Confidence scale: A (highest, curated) to E (lowest, predicted from motifs or co-expression)

Confidence E, positive mode of regulation (361):
ZNF574, RNF169, WAPL, CDKN2A, ZDHHC5, SP3, MKRN2, DHX8, ABCF1, KANSL2, GPATCH11, ZSCAN29, MSL2, MTF1, KPNA3, RPP38, SAP130, GMEB1, TRIM32, MSANTD4, DDX20, TAF2, MRFAP1L1, PANK2, ZNF649,
EIF1AD, ZNF197, RBM15B, SURF6, MSH6, KPNB1, UBA3, UBIAD1, ARID1A, WIPF2, BRD3, FEM1A, SRP68, ZNF766, ZNF507, USP7, THRAP3, ZNF134, KDM1A, MCPH1, LSM14B, SRRD, RPL7L1, ZNF689, LARP1,
NUP205, PSMD1, COG3, CCDC174, FTSJ3, KDM4A, ZW10, MPHOSPH10, POLR1B, GOSR1, ZNF263, MFAP1, AP5M1, DCTN5, AIRIM, DNAJC16, PDE12, NCOA6, NANP, AP3M1, TNPO3, BRAP, UBE2G1, PPP1R8, C6orf47,
ZNF416, ZNF329, DPF2, NEK4, SDAD1, PDXDC1, SEC23IP, ZNF526, SENP1, ATG16L1, CBLL1, GATC, CDKN2AIP, MRPL35, PRPF40A, IPO11, MTOR, CUL3, EYA3, ELAVL1, CTCF, HOMEZ, BRPF1, GLE1, NCOA5,
ASB7, UBP1, ZBTB35, HECTD1, ZNF71, WDR53, ZSCAN22, CDC23, ZKSCAN5, TM9SF4, KPNA6, RNF185, FARP2, ASXL2, DCAF17, XPO5, USP1, ZNF174, POGK, DHX29, IPO13, GIGYF2, FAM222B, COG2, ABRAXAS2,
USP10, ERCC4, WDR82, RTL10, GTF3C4, SHOC2, MRM2, ZFR, UPF2, NAA15, MGA, APC, PPP1R3D, VIRMA, RNF111, SETD2, C5orf22, RNF20, RSBN1L, CDK12, SAP30L, ZNF786, ZNF264, IFT54, SF3B3,
ADO, RNF216, PRDM4, PBRM1, CDC5L, ZNF322, RAD1, MCM9, CPSF2, SLC30A5, PITHD1, IWS1, ZNF14, FAM168A, DHX9, FBXW11, ZNF623, CSTF1, DCAF10, NMT1, POLR3C, ISG20L2, UBN1, OGFOD1, CEP76,
TTI2, DCP1A, TERF2, ZNF35, DNAL1, KAT7, CRNKL1, ZNF318, TOMM70, BAG5, SOCS6, ZNF3, MTRR, TCF20, WDR47, EIF4G2, RALGAPB, ZNF830, FBXO45, ZFP1, ZNF777, EXOC2, PRR3, CERS2, SUPT16H,
TRIM35, ZBED4, PRR14L, HEATR1, RIOX1, SOCS7, BLCAP, NAA30, ZNF317, VCF1, EIF4ENIF1, TBCCD1, PUS7, RRP1B, SART3, ZNF143, YY1, WDCP, NRF1, PRKAR2A, DYNC1LI1, PHAX, ZNF2, FBXO28, DFFA,
ZNF778, CNOT10, ZNF510, GMPS, THUMPD3, RPP14, TOPORS, POLR2D, USP42, PPP1R15B, GID4, CRKL, USP39, TECPR2, NKAPD1, USP38, ZC3H10, SPTY2D1, CRCP, GPN2, CHAMP1, GCC1, BUD13, NUFIP1, RPF1,
RAE1, HARBI1, ZZZ3, SACM1L, GEMIN5, SETD1A, VMA12, DDX31, MTREX, COIL, AGO3, NOL11, DOLPP1, MCMBP, TRIM13, ZNF845, SMC1A, RNF6, RBBP5, RPRD2, MTMR9, ZSCAN21, GLYR1, FAM220A, NFKB1,
DDX52, CNOT1, AMER1, RNF40, PRUNE1, SMCR8, SCYL3, CUL2, METTL16, TMEM41A, RUNDC1, AFG2B, TASOR2, LINC02693, ICE1, NSD1, GIT2, TBL2, VKORC1L1, ZBTB6, VPS37A, TADA1, MIA3, ZNF8, AP4E1,
MIEF1, ELP3, ZBTB24, CAMSAP1, SLAIN2, SMG7, TYW2, SBNO1, KLHL18, HNRNPUL2, SF3A1, KPNA1, PHAF1, POM121C, AQR, ZNF79, CDK13, G3BP1, SMC3, BAZ1B, ZNF420, OBI1, SPRTN, MED1, ZNF543,
SMU1, MED17, ZBTB2, ZNF16, PSME3, TMEM183A, ZNF746, WDR33, TTI1, FITM2, CHD8, BRD7, PALB2, VTA1, TSLIG3A, PURB, ARCN1, WDR20, RFWD3, TMEM248, ZNF555, UTP25, PAXIP1, LZIC, BTBD7,
PIGM, DCAF7, PABIR1, NFATC3, ZNF48, ZBTB39, TEX10, SCAF4, MAPKAPK5, GAPVD1, ZNF749

Transcription factor: ZNF398 (zinc finger protein 398)
